# immunodeficiency 133 with ectodermal dysplasia with or without peripheral neuropathy

Organism: Homo sapiens
Source: GenCC gene-disease validity submissions

Genes (1):
- ITPR3 (inositol 1,4,5-trisphosphate receptor type 3): moderate (autosomal dominant, G2P) PMID:36302985 PMID:39270020; supportive (autosomal recessive, Orphanet) PMID:36302985 PMID:39270020

Identifier: MONDO:0979570
